chaperone complex
Homo sapiens, miEAA, miRPathDB GO Cellular component mature

microRNAs (4):
hsa-miR-193b-3p hsa-miR-186-5p hsa-miR-615-3p hsa-miR-151a-5p
